Organism: Homo sapiens
Source: miEAA, miRBase Seed family mature

microRNAs (1):
hsa-miR-1184

microRNA set: CUGCAGC
